microRNA set: PRDX2
Species: Homo sapiens
Database: miEAA, NPInter mature

microRNAs (28):
- hsa-miR-1207-3p
- hsa-miR-125b-5p
- hsa-miR-1285-3p
- hsa-miR-188-3p
- hsa-miR-1915-3p
- hsa-miR-192-3p
- hsa-miR-2114-3p
- hsa-miR-215-5p
- hsa-miR-216a-3p
- hsa-miR-224-3p
- hsa-miR-3120-3p
- hsa-miR-3176
- hsa-miR-3184-5p
- hsa-miR-3192-5p
- hsa-miR-339-5p
- hsa-miR-365a-3p
- hsa-miR-423-3p
- hsa-miR-4269
- hsa-miR-4290
- hsa-miR-4318
- hsa-miR-452-3p
- hsa-miR-486-3p
- hsa-miR-518e-3p
- hsa-miR-544b
- hsa-miR-545-3p
- hsa-miR-615-3p
- hsa-miR-744-3p
- hsa-miR-940
